Gene list: GOBP_REGULATION_OF_TRANSLATIONAL_ELONGATION
Species: Mus musculus
Database: MSigDB 2026.2.Mm, GO biological process
Description: regulation of translational elongation
Exact source: GO:0006448

Members (14):
Shfl, Eif4a3l2, Aars1, Alkbh1, Srp9, Usp16, Cpeb2, Eif4a3, Smyd5, Eif4a3l1, Mettl18, Rack1, Secisbp2, Cpeb3
